Organism: Mus musculus
Source: miEAA, GO Annotations indirect mature

microRNAs (47):
mmu-miR-103-3p, mmu-miR-105, mmu-miR-107-3p, mmu-miR-1192, mmu-miR-150-5p, mmu-miR-155-5p, mmu-miR-15a-5p, mmu-miR-15b-5p, mmu-miR-16-5p, mmu-miR-1906, mmu-miR-1907, mmu-miR-195a-5p, mmu-miR-1971, mmu-miR-1981-5p, mmu-miR-205-5p, mmu-miR-214-3p, mmu-miR-291a-3p, mmu-miR-294-3p, mmu-miR-295-3p, mmu-miR-302a-3p, mmu-miR-302b-3p, mmu-miR-302d-3p, mmu-miR-30e-5p, mmu-miR-3100-5p, mmu-miR-3110-5p,
mmu-miR-322-5p, mmu-miR-329-3p, mmu-miR-344-3p, mmu-miR-362-3p, mmu-miR-425-5p, mmu-miR-450b-3p, mmu-miR-466f-3p, mmu-miR-466m-3p, mmu-miR-466o-3p, mmu-miR-466q, mmu-miR-467f, mmu-miR-495-3p, mmu-miR-497a-5p, mmu-miR-5125, mmu-miR-5127, mmu-miR-669c-3p, mmu-miR-669f-3p, mmu-miR-709, mmu-miR-741-3p, mmu-miR-761, mmu-miR-764-5p, mmu-miR-9-5p

microRNA set: membrane-bounded organelle (GO:0043227)
